Ciapin1
Mus musculus, miEAA, miRTarBase mature

microRNAs (5):
- mmu-miR-3064-5p
- mmu-miR-3470b
- mmu-miR-3099-3p
- mmu-miR-3085-3p
- mmu-miR-3087-3p
